Structure: larval imaginal tissue
Species: Drosophila melanogaster
Database: Alliance of Genome Resources curated wild-type expression
Description: Imaginal tissue that is found in the larva and will develop into an adult structure during metamorphosis.
Identifier: FBbt:00001760
Synonyms: embryonic/larval imaginal precursor; larval imaginal precursor
Parent terms: is a imaginal tissue; part of larva
Child terms with annotated genes: imaginal disc (1139); histoblast nest (28); imaginal ring (38); midgut imaginal island (12)
Further genes annotated only to more specific terms: 1141

Genes expressed here (20):
- Tet (Ten-Eleven Translocation (TET) family protein): (embryonic stage, RNA in situ) PMID:23560084
- ytr (yantar): (embryonic stage, RNA in situ) PMID:23560084
- Hexo1 (Hexosaminidase 1): (embryonic stage, RNA in situ) PMID:23560084
- Piezo (piezo): (embryonic stage, RNA in situ) PMID:23560084
- CSN1b (COP9 signalosome subunit 1b): (embryonic stage, RNA in situ) PMID:23560084
- galla-2 (galla-2): (embryonic stage, RNA in situ) PMID:23560084
- GlcT (Glucosylceramide synthase): (embryonic stage, RNA in situ) PMID:23560084
- bnl (branchless): (embryonic stage, RNA in situ) PMID:23560084
- eIF6 (eukaryotic translation initiation factor 6): (embryonic stage, RNA in situ) PMID:23560084
- tfc (triforce): (embryonic stage, RNA in situ) PMID:23560084
- CG15012 (uncharacterized protein): (embryonic stage, RNA in situ) PMID:23560084
- Prp6 (pre-mRNA processing factor 6): (embryonic stage, RNA in situ) PMID:23560084
- mspo (M-spondin): (embryonic stage, RNA in situ) PMID:23560084
- RYBP (Ring and YY1 Binding Protein): (embryonic stage, RNA in situ) PMID:23560084
- Rim2 (Replication in mitochondria 2): (embryonic stage, RNA in situ) PMID:23560084
- esg (escargot): (third instar larval stage, in situ reporter) PMID:8375329; (larval stage, in situ reporter) PMID:17035294
- disco-r (disco-related): (embryonic stage, RNA in situ) PMID:23560084
- CG3961 (uncharacterized protein): (embryonic stage, RNA in situ) PMID:23560084
- sick (sickie): (embryonic stage, RNA in situ) PMID:23560084
- ckn (caskin): (embryonic stage, RNA in situ) PMID:23560084
